# Barrett's_esophagus

Organism: Homo sapiens
Source: Enrichr library Jensen TISSUES
Set type: genes or proteins expressed in a tissue or cell type
Resource: http://tissues.jensenlab.org/

Genes (27):
- ANXA10 (annexin A10)
- ATP12A (ATPase H+/K+ transporting non-gastric alpha2 subunit)
- ATP4A (ATPase H+/K+ transporting subunit alpha)
- CDKN2A (cyclin dependent kinase inhibitor 2A)
- CDX1 (caudal type homeobox 1)
- CDX2 (caudal type homeobox 2)
- CIB4 (calcium and integrin binding family member 4)
- DEFA5 (defensin alpha 5)
- EPC2 (enhancer of polycomb 2)
- ERLEC1 (endoplasmic reticulum lectin 1)
- GAST (gastrin)
- HGD (homogentisate 1,2-dioxygenase)
- HMX2 (H6 family homeobox 2)
- HSA-MIR-18A-3P
- HSA-MIR-215-5P
- KRT13 (keratin 13)
- KRT7 (keratin 7)
- KRT8 (keratin 8)
- MUC2 (mucin 2, oligomeric mucus/gel-forming)
- MUC5AC (mucin 5AC, oligomeric mucus/gel-forming)
- MUC6 (mucin 6, oligomeric mucus/gel-forming (gene/pseudogene))
- RNF121 (ring finger protein 121)
- RNF141 (ring finger protein 141)
- RNF24 (ring finger protein 24)
- TFF2 (trefoil factor 2)
- TP53 (tumor protein p53)
- WWOX (WW domain containing oxidoreductase)
